embryonic digit morphogenesis
Rattus norvegicus, Gene Ontology annotations

The process, occurring in the embryo, by which the anatomical structures of the digit are generated and organized. A digit is one of the terminal divisions of an appendage, such as a finger or toe.

Identifier: GO:0042733
Parent terms: is a embryonic morphogenesis; part of embryonic limb morphogenesis
Child terms with annotated genes: embryonic nail plate morphogenesis (4); apoptotic process involved in embryonic digit morphogenesis (3)
Aspect: biological process
Evidence codes: IEA electronic annotation; IMP mutant phenotype; ISO sequence orthology; ISS sequence or structural similarity

Genes annotated directly (7):
- Ihh (Indian hedgehog signaling molecule): acts upstream of or within, ISO | involved in, ISO
- Intu (inturned planar cell polarity protein): acts upstream of or within, ISO | involved in, ISO
- Map3k20 (mitogen-activated protein kinase kinase kinase 20): acts upstream of or within, ISO | involved in, IEA; ISO
- Shh (sonic hedgehog signaling molecule): acts upstream of or within, ISO | involved in, ISS; ISO
- Tbx3 (T-box transcription factor 3): acts upstream of or within, ISO | involved in, ISS; IEA; ISO
- Wdpcp (WD repeat containing planar cell polarity effector): acts upstream of or within, ISO | involved in, ISO
- Zbtb16 (zinc finger and BTB domain containing 16): involved in, IMP PMID:19191224

Genes annotated directly: acts upstream of or within, ISO | involved in, IEA (5):
Lrp5, Hoxa11, Hoxd11, Lrp6, Hoxc11

Genes annotated directly: acts upstream of or within, ISO (46):
- Alx4 (ALX homeobox 4)
- B9d1 (B9 domain containing 1)
- Bmp4 (bone morphogenetic protein 4)
- Bmpr1a (bone morphogenetic protein receptor type 1A)
- Bpnt2 (3'(2'), 5'-bisphosphate nucleotidase 2)
- C2cd3 (C2 domain containing 3 centriole elongation regulator)
- Chst11 (carbohydrate sulfotransferase 11)
- Cnpy4 (canopy FGF signaling regulator 4)
- Cplane1 (ciliogenesis and planar polarity effector complex subunit 1)
- Ctnnb1 (catenin beta 1)
- Fbxw4 (F-box and WD repeat domain containing 4)
- Flvcr1 (FLVCR choline and heme transporter 1)
- Frem2 (FRAS1 related extracellular matrix 2)
- Fuz (fuzzy planar cell polarity protein)
- Gas1 (growth arrest-specific 1)
- Gja1 (gap junction protein, alpha 1)
- Gli2 (GLI family zinc finger 2)
- Gli3 (GLI family zinc finger 3)
- Gna12 (G protein subunit alpha 12)
- Gnaq (G protein subunit alpha q)
- Grhl2 (grainyhead-like transcription factor 2)
- Hand2 (heart and neural crest derivatives expressed 2)
- Hoxd12 (homeo box D12)
- Hoxd13 (homeo box D13)
- Ift122 (intraflagellar transport 122)
- Ift140 (intraflagellar transport 140)
- Ift52 (intraflagellar transport 52)
- Ift54 (intraflagellar transport 54)
- Ift88 (intraflagellar transport 88)
- Lmbr1 (limb development membrane protein 1)
- Lnpk (lunapark, ER junction formation factor)
- Lrp4 (LDL receptor related protein 4)
- Megf8 (multiple EGF-like-domains 8)
- Mks1 (MKS transition zone complex subunit 1)
- Msx1 (msh homeobox 1)
- Msx2 (msh homeobox 2)
- Mycn (MYCN proto-oncogene, bHLH transcription factor)
- Rab23 (RAB23, member RAS oncogene family)
- Ror2 (receptor tyrosine kinase-like orphan receptor 2)
- Sfrp2 (secreted frizzled-related protein 2)
- Tbc1d32 (TBC1 domain family, member 32)
- Tmem231 (transmembrane protein 231)
- Ttbk2 (tau tubulin kinase 2)
- Tulp3 (TUB like protein 3)
- Twist1 (twist family bHLH transcription factor 1)
- Wnt5a (Wnt family member 5A)

Genes annotated directly: involved in, ISO (7):
Ece1, Hdac2, Nog, Osr1, Osr2, Prickle1, Tmem107

Genes annotated directly: involved in, IEA; ISO (5):
Hdac1 Sall1 Smad4 Tbx2 Wnt7a

Further genes annotated to more specific terms (4):
Fzd6, Notch1, Bcl2l11, Bax
